PMC11011897__F3
Homo sapiens, Harmonizome dataset PFOCR Pathway Figure Associations 2024

Proteomic Analysis of Salivary Extracellular Vesicles from COVID-19 Patients Reveals a Specific Anti-COVID-19 Response Protein Signature (Pathway Figure Optical Character Recognition, )

Study: PMC11011897
Link: https://pfocr.wikipathways.org/figures/PMC11011897__F3.html
Set type: pathway
Association: protein-pathway associations extracted from figures in published literature
Measurement: association by literature curation

Genes (19):
HSPG2, FGA, COL1A1, LAMB1, FGB, CP, HP, KRT6A, FGG, LAMA5, COL4A2, TF, LAMA2, FN1, CLU, FBN1, COL6A2, COL4A1, ALB
